Transcription factor: RLF (RLF zinc finger)
Species: Homo sapiens
Database: ChEA3 tissue library, retina
Content: genes co-expressed with the factor in samples of this tissue

Co-expressed genes (299):
PHF3, RSBN1, RP11-213G2.3, ZNF510, ACVR2A, ZNF654, ZNF644, ZNF197, BRAF, ARMC8, ARID4B, ZBTB44, KDM5B, FAM184A, ZNF484, SP4, NEK4, RBAK, HFM1, ZNF638, AKT3, PCM1, AUH, EPB41L5, AFTPH,
GKAP1, RSBN1L, TTC21B, ZNF879, TSLIG2, GPBP1, STXBP5L, LCA5, PDIK1L, SCAF8, SENP6, STRBP, PIKFYVE, TXNDC16, MARCHF1, TOP2B, JMY, ZNF12, ZNF292, BTAF1, IPMK, DENND4C, ARL6, ELF2, PPM1A,
NAA35, CWF19L2, CNOT6L, DOP1A, PTAR1, PPP1R9A, ZMYM2, ERCC6L2, TMEM244, ATF2, FAM135A, PTPN4, BTBD8, FZD3, EPHA3, CLASP2, EPC2, NBEA, ZNF518B, ZBTB11, SLAIN1, CRB1, REPS1, CEP295, MAP3K4,
MATR3, TBL1XR1, USP47, ZBTB34, RAB28, SBF2, ARB2A, UBR3, ZNF721, ZBTB18, LARP1B, HEATR5B, AGO4, ZNF518A, RMND5A, TRIM9, ATAD2B, SETD2, SAMTOR, ANKRD26, ZNF34, PPFIA2, BLTP1, AASDH, CEP350,
FRYL, REV1, ASH1L, PLCL2, ZNF143, CRBN, PCF11, CCDC181, MAP4K3, TTC32, C9orf72, N4BP2, ZNF678, AGGF1, ZNF502, XRN1, AKAP9, THAP9, KIAA1958, KMT5B, TET1, ZNF354C, HMBOX1, TADA1, COP1,
MON2, ATM, CH17-64J14.4, PAN3, ATP2B1, TRIM23, PPP4R3B, MED13L, RFX3, CILK1, LEMD3, BIRC6, WDFY3, NIPBL, DYRK2, KIF27, PPM1L, CEP70, POU2F1, ZNF608, C1QTNF3-AMACR, NPAT, CCDC191, MATCAP2, TTLL7,
KLHL24, PUM1, PTPN13, KRIT1, MAGI3, YTHDC1, MIER3, METTL14, INTS8, MACO1, CENPC, ZNF250, CAPN7, CSRNP3, PEX1, MEIS1, BDP1, LCORL, CNOT7, LATS1, FAM185A, CDK13, ST7L, STAG1, TMEM161B,
TRAK1, ID4, SSBP2, NCOA2, NR1D2, ZNF148, ZFP37, DIP2B, ZDHHC17, AC125232.1, SWT1, RBM12B, ZBTB10, FBXO3, EMSY, ZNF141, CLHC1, ANGPTL1, QTMAN, ZFAND4, CHD7, GDAP1, EML1, RALGPS2, PPP6R3,
ZNF25, ZNF214, EPB41, PGGT1B, ZHX1, ARFGEF1, GADD45G, EML5, NRCAM, GLCCI1, AMER2, MSL2, IFT88, RASGEF1B, CEP85L, KDM3A, KIF1B, CERKL, CADPS, SEC22A, TRIM2, ZNF514, ZYG11B, BMAL1, CREB1,
CAND1, PIK3CA, KAT2B, BBIP1, XPA, ZNF33A, NEUROD1, ZNF138, RSF1, ZNF10, SECISBP2, R3HCC1L, SSX2IP, PCMTD1, RUFY3, SPICE1, RBM27, PHIP, DENND5B, FBXO42, ZNF398, PMS1, CEP290, HSF2, MRLN,
NAB1, CNTRL, FBXW7, PRKRA, P2RY1, PIK3R4, KCNA3, RBBP4, CSPP1, ZBTB37, ADGRB3, USPL1, OSGEPL1, TRIB2, GRIA4, ZXDC, ICA1L, FAM8A1, KBTBD2, DDX6, TUT4, CADM1, CREBRF, PRR4, ZDHHC21,
SAXO6, USP37, PRKACB, RGS16, SRPK2, SNAPC3, ECEL1, TMF1, FSD1L, PIBF1, BOD1L1, SMIM13, GTF2IRD2B, SLC36A4, RBM33, TTC33, ANKRD33B, KBTBD3, DISP3, NFXL1, WDR33, BCLAF1, STAU2, BEND5
